# negative regulation of neuroblast proliferation

Organism: Homo sapiens
Source: Gene Ontology annotations
Aspect: biological process
Evidence codes: IDA direct assay; IEA electronic annotation; ISS sequence or structural similarity

Any process that stops, prevents, or reduces the frequency, rate or extent of the proliferation of neuroblasts.

Genes annotated directly (4):
- MIR137 (microRNA 137): involved in, IDA PMID:23400681
- NF1 (neurofibromin 1): involved in, ISS
- PTN (pleiotrophin): involved in, ISS; IEA
- TGFB1 (transforming growth factor beta 1): involved in, IEA

Identifier: GO:0007406
Synonyms: down regulation of neuroblast proliferation; down-regulation of neuroblast proliferation; downregulation of neuroblast proliferation; suppression of neuroblast proliferation
Parent terms: is a negative regulation of neurogenesis; is a regulation of neuroblast proliferation; is a negative regulation of neural precursor cell proliferation
Regulates: negatively regulates neuroblast proliferation
